# psoriasis 7

Organism: Homo sapiens
Source: Alliance of Genome Resources disease annotations
Evidence codes: IAGP association of genotype and phenotype

A psoriasis that has material basis in variation in a region on chromosome 1p that includes IL23R.

Associated genes (1):
- IL23R (interleukin 23 receptor): implicated, IAGP

Identifier: DOID:0111279
Synonyms: PSORS7
Parent terms: is a psoriasis
